mitochondrial complex III deficiency nuclear type 5
Danio rerio, Alliance of Genome Resources disease annotations

A mitochondrial complex III deficiency characterized by neonatal onset of severe metabolic acidosis associated with hyperammonemia and hypoglycemia and that has material basis in homozygous mutation in the UQCRC2 gene on chromosome 16p12.

Identifier: DOID:0080114
Synonyms: MC3DN5; UQCRC2-RELATED CONDITION
Parent terms: is a mitochondrial complex III deficiency
Evidence codes: IEA electronic annotation

Associated genes (2):
- uqcrc2a (ubiquinol-cytochrome c reductase core protein 2a): implicated via orthology, IEA based on UQCRC2 (Hsa)
- uqcrc2b (ubiquinol-cytochrome c reductase core protein 2b): implicated via orthology, IEA based on UQCRC2 (Hsa)
